# positive regulation of cellulose biosynthetic process

Organism: Arabidopsis thaliana
Source: Gene Ontology annotations
Aspect: biological process
Evidence codes: IGI genetic interaction

Any process that activates or increases the frequency, rate or extent of cellulose biosynthetic process.

Genes annotated directly (2):
- AT2G01070 (Lung seven transmembrane receptor family protein): acts upstream of or within, IGI with Cand7 PMID:33878345
- Cand7 (Lung seven transmembrane receptor family protein): acts upstream of or within, IGI with AT2G01070 PMID:33878345

Further genes annotated to more specific terms (1):
- SFR6 (sensitive to freezing 6)

Identifier: GO:2001008
Synonyms: positive regulation of cellulose anabolism; positive regulation of cellulose biosynthesis; positive regulation of cellulose formation; positive regulation of cellulose synthesis
Parent terms: is a positive regulation of macromolecule biosynthetic process; is a positive regulation of carbohydrate metabolic process; is a regulation of cellulose biosynthetic process
Regulates: positively regulates cellulose biosynthetic process
Child terms with annotated genes: positive regulation of plant-type cell wall cellulose biosynthetic process (1)
